microRNA: rno-miR-291a-3p
Species: Rattus norvegicus
Database: miRDB v6.0
Method: targets predicted by MirTarget, scored from 50 to 100; a score above 80 is most likely real

Predicted targets, score 80 to 90 (59):
- Rab11a (RAB11a, member RAS oncogene family)
- Ap5m1 (adaptor related protein complex 5 subunit mu 1)
- Adi1 (acireductone dioxygenase 1)
- Spop (speckle type BTB/POZ protein)
- Pde3b (phosphodiesterase 3B)
- Tfap4 (transcription factor AP-4)
- Gpatch11 (G patch domain containing 11)
- Nsrp1 (nuclear speckle splicing regulatory protein 1)
- Rab5c (RAB5C, member RAS oncogene family)
- Lhx8 (LIM homeobox 8)
- Prdm4 (PR/SET domain 4)
- Ect2 (epithelial cell transforming 2)
- Nr4a3 (nuclear receptor subfamily 4, group A, member 3)
- Zfp362 (zinc finger protein 362)
- Ptpn21 (protein tyrosine phosphatase, non-receptor type 21)
- Tmtc2 (transmembrane O-mannosyltransferase targeting cadherins 2)
- Drd1 (dopamine receptor D1)
- Asf1a (anti-silencing function 1A histone chaperone)
- Map3k14 (mitogen-activated protein kinase kinase kinase 14)
- Hacd3 (3-hydroxyacyl-CoA dehydratase 3)
- Usp24 (ubiquitin specific peptidase 24)
- Cpeb1 (cytoplasmic polyadenylation element binding protein 1)
- Slc22a23 (solute carrier family 22, member 23)
- Ak2 (adenylate kinase 2)
- Fam168b (family with sequence similarity 168, member B)
- Bloc1s5 (biogenesis of lysosomal organelles complex 1 subunit 5)
- Zfp9 (zinc finger protein 9)
- Zbtb44 (zinc finger and BTB domain containing 44)
- Dcaf6 (DDB1 and CUL4 associated factor 6)
- Cib2 (calcium and integrin binding family member 2)
- Vldlr (very low density lipoprotein receptor)
- Kmt5b (lysine methyltransferase 5B)
- Marchf8 (membrane associated ring-CH-type finger 8)
- Kif26b (kinesin family member 26B)
- Ryr2 (ryanodine receptor 2)
- Cnot6l (CCR4-NOT transcription complex, subunit 6-like)
- E2f7 (E2F transcription factor 7)
- Tnrc18 (trinucleotide repeat containing 18)
- Zfp367 (zinc finger protein 367)
- Sdc1 (syndecan 1)
- Ambn (ameloblastin)
- Zfpm2 (zinc finger protein, multitype 2)
- Pbx3 (PBX homeobox 3)
- Kdm1b (lysine demethylase 1B)
- Twf1 (twinfilin actin-binding protein 1)
- Sar1b (secretion associated, Ras related GTPase 1B)
- Arhgap30 (Rho GTPase activating protein 30)
- Rragd (Ras-related GTP binding D)
- Dcun1d4 (defective in cullin neddylation 1 domain containing 4)
- Marchf11 (membrane associated ring-CH-type finger 11)
- Ash1l (ASH1 like histone lysine methyltransferase)
- Cdca7 (cell division cycle associated 7)
- Arid4a (AT-rich interaction domain 4A)
- Mpc1 (mitochondrial pyruvate carrier 1)
- Slain1 (SLAIN motif family, member 1)
- Lefty1 (left right determination factor 1)
- Dcdc2a (doublecortin domain containing 2a)
- Elavl2 (ELAV like RNA binding protein 2)
- Cryz (crystallin zeta)

Predicted targets, score 90 to 100 (32):
Asf1b B3galt2 Bcl11b Btg1 Cep55 Ednrb F3 Gpr158 Gpr6 Hectd2 Kif13a Kpna2 Lats2 Micu1 Myrf Nr2c2 Oxr1 Polq Prrg1 Ptpn4 Rab22a Rb1cc1 Rbl2 Rock2 Rsbn1
Slf1 Tiam1 Tle4 Tmub2 Ugt2b15 Wdr37 Zbtb11
